Phenotype: second basal wing cell
Species: Drosophila melanogaster
Database: FlyBase phenotype annotations (phenotypic class, or the anatomical structure affected)
Description: Proximal part of the wing cell (intervein) region that is proximal to the posterior cross vein and bounded by wing veins L4 and L5 (Ferris, 1950; Lindsley and Zimm, 1992).
Identifier: FBbt:00004782
Synonyms: basal medial cell; wing basal cell 2
Parent terms: is a basal wing cell; part of second basal and discal wing cell

Genes whose perturbation gives this phenotype (3):
- gbb (glass bottom boat): gbb<4> PMID:9636086; gbb<1> PMID:9636086
- sax (saxophone): sax<5> (somatic clone) PMID:19620392
- fu (fused): fu<52> PMID:15726444; fu<RX2> PMID:15726444
